microRNA set: Hdgfrp3
Species: Mus musculus
Database: miEAA, miRTarBase mature

microRNAs (5):
mmu-miR-9-5p, mmu-miR-24-3p, mmu-miR-425-5p, mmu-let-7b-5p, mmu-miR-541-5p
